Organism: Homo sapiens
Source: Harmonizome dataset HMDB Metabolites of Enzymes
Set type: metabolite
Association: protein-metabolite associations by manual literature curation
Measurement: association by literature curation

Genes (108):
- CDS2 (CDP-diacylglycerol synthase 2)
- PNPLA3 (patatin like domain 3, 1-acylglycerol-3-phosphate O-acyltransferase)
- AGK (acylglycerol kinase)
- CDC42BPB (CDC42 binding protein kinase beta)
- PLCZ1 (phospholipase C zeta 1)
- ARHGEF28 (Rho guanine nucleotide exchange factor 28)
- KSR1 (kinase suppressor of ras 1)
- MOGAT2 (monoacylglycerol O-acyltransferase 2)
- PRKCD (protein kinase C delta)
- DAGLA (diacylglycerol lipase alpha)
- PNLIPRP2 (pancreatic lipase related protein 2 (gene/pseudogene))
- UNC13C (unc-13 homolog C)
- DGAT1 (diacylglycerol O-acyltransferase 1)
- PLEKHM1 (pleckstrin homology and RUN domain containing M1)
- PGS1 (phosphatidylglycerophosphate synthase 1)
- DEF8 (differentially expressed in FDCP 8 homolog)
- TRPC6 (transient receptor potential cation channel subfamily C member 6)
- DGKH (diacylglycerol kinase eta)
- PNLIPRP1 (pancreatic lipase related protein 1)
- UNC13A (unc-13 homolog A)
- PLCD4 (phospholipase C delta 4)
- RASSF1 (Ras association domain family member 1)
- RASGRP1 (RAS guanyl releasing protein 1)
- PLPP2 (phospholipid phosphatase 2)
- KSR2 (kinase suppressor of ras 2)
- RAPGEF2 (Rap guanine nucleotide exchange factor 2)
- MOGAT3 (monoacylglycerol O-acyltransferase 3)
- PLCB2 (phospholipase C beta 2)
- ARHGAP29 (Rho GTPase activating protein 29)
- PNLIP (pancreatic lipase)
- LIPF (lipase F, gastric type)
- STAC3 (SH3 and cysteine rich domain 3)
- ARAF (A-Raf proto-oncogene, serine/threonine kinase)
- DGKK (diacylglycerol kinase kappa)
- ARHGAP45 (Rho GTPase activating protein 45)
- PRKCZ (protein kinase C zeta)
- AKAP13 (A-kinase anchoring protein 13)
- DAGLB (diacylglycerol lipase beta)
- DGKD (diacylglycerol kinase delta)
- CEL (carboxyl ester lipase)
- VAV2 (vav guanine nucleotide exchange factor 2)
- PRKD3 (protein kinase D3)
- CIT (citron rho-interacting serine/threonine kinase)
- PLCB4 (phospholipase C beta 4)
- DGKQ (diacylglycerol kinase theta)
- PRKCH (protein kinase C eta)
- PNPLA4 (patatin like domain 4, phospholipase and triacylglycerol lipase)
- CDC42BPG (CDC42 binding protein kinase gamma)
- DGAT2L6 (diacylglycerol O-acyltransferase 2 like 6)
- DGKG (diacylglycerol kinase gamma)
- RASGRP2 (RAS guanyl releasing protein 2)
- PRKD1 (protein kinase D1)
- RAF1 (Raf-1 proto-oncogene, serine/threonine kinase)
- DGKE (diacylglycerol kinase epsilon)
- BRAF (B-Raf proto-oncogene, serine/threonine kinase)
- LPL (lipoprotein lipase)
- PLCH2 (phospholipase C eta 2)
- PLCG2 (phospholipase C gamma 2)
- PRKD2 (protein kinase D2)
- AWAT2 (acyl-CoA wax alcohol acyltransferase 2)
- PRKCI (protein kinase C iota)
- PLPP3 (phospholipid phosphatase 3)
- MYO9B (myosin IXB)
- CHPT1 (choline phosphotransferase 1)
- PLCH1 (phospholipase C eta 1)
- ROCK2 (Rho associated coiled-coil containing protein kinase 2)
- DGKB (diacylglycerol kinase beta)
- PLCD1 (phospholipase C delta 1)
- CDS1 (CDP-diacylglycerol synthase 1)
- PRKCE (protein kinase C epsilon)
- DGKI (diacylglycerol kinase iota)
- DGAT2 (diacylglycerol O-acyltransferase 2)
- GAL3ST1 (galactose-3-O-sulfotransferase 1)
- UNC13B (unc-13 homolog B)
- PLCE1 (phospholipase C epsilon 1)
- PLCB3 (phospholipase C beta 3)
- TRPC3 (transient receptor potential cation channel subfamily C member 3)
- CDIPT (CDP-diacylglycerol--inositol 3-phosphatidyltransferase)
- SLC27A1 (solute carrier family 27 member 1)
- PRKCG (protein kinase C gamma)
- SGMS2 (sphingomyelin synthase 2)
- PLCG1 (phospholipase C gamma 1)
- PITPNM1 (phosphatidylinositol transfer protein membrane associated 1)
- ARHGEF2 (Rho/Rac guanine nucleotide exchange factor 2)
- DGKA (diacylglycerol kinase alpha)
- PLEKHM3 (pleckstrin homology domain containing M3)
- VAV3 (vav guanine nucleotide exchange factor 3)
- CDC42BPA (CDC42 binding protein kinase alpha)
- TRPC7 (transient receptor potential cation channel subfamily C member 7)
- PLCB1 (phospholipase C beta 1)
- PLCD3 (phospholipase C delta 3)
- LIPG (lipase G, endothelial type)
- LIPE (lipase E, hormone sensitive type)
- SGMS1 (sphingomyelin synthase 1)
- PNLIPRP3 (pancreatic lipase related protein 3)
- GMIP (GEM interacting protein)
- ROCK1 (Rho associated coiled-coil containing protein kinase 1)
- TNS2 (tensin 2)
- PRKCA (protein kinase C alpha)
- RASGRP4 (RAS guanyl releasing protein 4)
- PCYT1A (phosphate cytidylyltransferase 1A, choline)
- PRKCQ (protein kinase C theta)
- PNPLA2 (patatin like domain 2, triacylglycerol lipase)
- LIPC (lipase C, hepatic type)
- AWAT1 (acyl-CoA wax alcohol acyltransferase 1)
- PLPP1 (phospholipid phosphatase 1)
- MOGAT1 (monoacylglycerol O-acyltransferase 1)
- PRKCB (protein kinase C beta)

Set: DG(18:1n7/0:0/18:3n6)
Link: http://www.hmdb.ca/metabolites/HMDB56184
